Organism: Homo sapiens
Source: ChEA3 tissue library, muscle
Content: genes co-expressed with the factor in samples of this tissue

Co-expressed genes (300):
PHF10, PCMTD2, LSM14A, EPM2AIP1, KLHL23, TAB2, CASD1, IKZF5, LANCL1, RPAP3, ZNF770, PAFAH1B1, UBE2K, IPO7, RMP64, TSLIG3B, RFXAP, MBTD1, RPRD1B, IREB2, PAIP1, ARPP19, MARCHF7, TRMT13, CUL2,
PUM2, ZBTB6, CUL3, POLR2M, RAD17, SMIM13, PPP1CC, E2F6, LRPPRC, RCHY1, THAP12, FBXO11, VEZF1, RAVER2, NADK2, EPC2, SLAIN2, FAM217B, GPBP1, PPP3R1, TADA1, MMUT, ZFP1, USP14, WASL,
ADNP, ZMYND11, C5orf22, PLEKHF2, FOXJ3, OXR1, ZNF204P, SMNDC1, RHOQ, TAF9B, ZNF10, SLC25A46, DDX1, EIF5, TIGD7, ZNF33B, CAPZA2, CNOT7, PABIR1, BIVM, ZFP62, ZBED5, TIA1, EIF1AX, CDKN1B,
SLC25A40, MOB4, CTCF, THAP9, SH3GLB1, KMT5B, PRKAB2, MAPK8, AGL, HMG20A, HSF2, ANKRD46, RAP2C, TOMM70, AP1S2, NAA30, ZNF248, ZNF146, BZW2, DNM1L, XK, QKI, PPP6C, NUDT12, AKAP7,
PANK1, FASTKD2, CGGBP1, RAB5B, DNAJC27, H2AZ2, BMI1, DHX36, OTUD4, KLHDC10, KLHDC2, FNBP1L, GUF1, RNF38, PDIK1L, LUC7L2, EIF3J, UBE2D1, GNPAT, SLC25A36, CBR4, PDLIM5, MAP2K4, RDX, SERBP1,
ZNF664, MTNAP1, ZNF658B, RHOT1, PPP2R2A, VAPB, UBE2G1, G3BP2, UCHL5, RCOR3, NEDD1, CCNT2, SYPL1, RAB10, SGCB, CUL1, KIAA1143, WDR82, BRMS1L, XPO7, HSDL1, SS18L1, NDUFA5, ZNF84, MTERF3,
ATF1, HNRNPDL, OCIAD1, UBQLN2, TRMT1L, EIF4EBP2, DUS4L, ARL5A, RB1, RWDD4, SEC24B, KPNA3, NIPSNAP2, UFL1, KRR1, CCNJ, DLD, ISCA1, ACADM, RBM24, ENPP4, ZNF501, MAP10, NR2C1, ZKSCAN8,
TLCD4, RAB9B, RNF139, AGO4, MSL2, PKIA, CFL2, ZRANB2, SCRN3, TCAIM, P2RY1, PPP3CB, UBXN2B, CUL5, ZNF24, VDAC2, PKMP3, LONRF1, NIPSNAP3B, ATXN7L3B, ABHD13, DLAT, POPDC3, MIER3, NEXN,
AKAP19, BTBD1, C11orf71, CLPX, CBLL1, EIF4E3, PPP2R5A, RNF150, SUCLA2, ATE1, UBE2B, FAN1, RBM17, STAU2, PPP1CB, ZNF711, RAB14, SIRT1, LRRC39, ZNF33A, COPS2, LYPLA1, AMD1P3, MRS2, MARCHF6,
UBL3, ZNF704, CYYR1, NUCKS1, CCDC117, RP11-835E18.4, USP30, MOAP1, PLA2G12A, TMLHE, WBP11, SNX4, TXNL1, IKZF4, NKAIN2, RP11-562I5.1, PPP2R5C, MTX2, ATP23, CYCS, FAM8A1, SOS1, MAGOH2P, NAPEPLD, HSDL2,
RAB4A, RTF1, AF186192.5, URI1, SMIM30, DEK, TAPT1, ATPAF1, ACAA2, USP46, PROSER1, RABGAP1, GSPT1, RBM27, PPIG, ZNF614, RAD21, PIP4K2B, FAM47E-STBD1, PPM1A, UBE2D3, ULK2, AK3, CCSER2, TMEM65,
RP11-320L11.2, AASDHPPT, TTC32, FANCL, ST13, TAF7, AP5M1, ATAD1, GRSF1, TM6SF1, NEK9, GPRASP3, ETFRF1, PRP4K, ASH2L, CCNG1, SPAST, NCOA4, FKBP3, VDAC3, PPTC7, CAP2, AL365181.1, UQCRC2, RBAK

Transcription factor: ZBTB26 (zinc finger and BTB domain containing 26)
